Organism: Rattus norvegicus
Source: Gene Ontology annotations
Aspect: biological process
Evidence codes: ISO sequence orthology

Genes annotated directly (1):
- Hes1 (hes family bHLH transcription factor 1): acts upstream of or within, ISO

GO term: negative regulation of stomach neuroendocrine cell differentiation
Any process that decreases the rate, frequency or extent of the differentiation of a neuroendocrine cell in the stomach.
Identifier: GO:0061106
Parent terms: is a inhibition of neuroepithelial cell differentiation; is a negative regulation of neuron differentiation; is a regulation of stomach neuroendocrine cell differentiation; is a negative regulation of enteroendocrine cell differentiation
Regulates: negatively regulates stomach neuroendocrine cell differentiation
